Gene list: Albinism
Species: Homo sapiens
Database: Enrichr library GeDiPNet 2023
Set type: genes associated with a disease
Resource: http://gedipnet.bicnirrh.res.in/

Genes (20):
AP3B1, AP3D1, BLOC1S3, CACNA1F, DTNBP1, EDNRB, EPG5, GPR143, HPS1, HPS4, HPS5, HPS6, LRMDA, LYST, MC1R, MITF, OCA2, SLC45A2, TYR, TYRP1
